Phenotype: normal meiotic DNA double-strand break resection
Species: Schizosaccharomyces pombe
Database: PomBase single-locus phenotype annotations
Description: A cellular process phenotype in which meiotic DNA double-strand break resection is normal (i.e. indistinguishable from wild type). Meiotic DNA double-strand break resection is the process by which long-tract single-stranded 3'-end DNA is generated by removal of bases from a 5' end from which SPO11/Rec12-oligonucleotide complexes have been removed.
Identifier: FYPO:0005060
Synonyms: normal meiotic DNA double-strand break resectioning
Parent terms: is a normal meiotic cell cycle process

Genes whose perturbation gives this phenotype (1):
- ctp1 (CtIP family endonuclease): ctp1-1 (amino_acid_mutation, Not assayed or wild type, gel electrophoresis) PMID:26130711; ctp1-17 (amino_acid_mutation, Not assayed or wild type, gel electrophoresis) PMID:26130711; ctp1-25 (partial_amino_acid_deletion, Not assayed or wild type, gel electrophoresis) PMID:26130711; 2 more
